Set: PSMD6-AS2
Species: Homo sapiens
Database: Enrichr library lncHUB lncRNA Co-Expression
Set type: genes whose expression correlates most with the named gene across public RNA-seq samples
Resource: https://amp.pharm.mssm.edu/lnchub/

Genes (100):
ZBTB37, ZMYM6, PIKFYVE, NAIP, BIRC6, KMT2C, PROX2, ZNF808, ARL17A, ATG16L2, MDM4, SPDYE2, AGO3, SPDYE2B, NPIPB6, CARD8, OGT, ZNF782, C6orf163, CD160, N4BP2L2, ZNF169, GPR52, NPIPB9, ZNF81,
ZNF26, ITGA4, SPATA31G1, HELB, ATXN7, ANKRD36B, TSSK4, NBPF19, SPDYE5, WDFY2, ANKRD61, INO80D, GAPT, RBM33, KMT2A, ANKAR, ANKRD36, ARRDC5, POU5F2, SPDYE9, HELZ, VPS13C, RGL4, SREK1, SPDYE6,
LRRC37A2, LRRC37A, BDP1, KANSL1, ZNF207, RC3H1, OCLM, SPDYE16, MPHOSPH9, ARL17B, EBLN2, BAZ2B, NKTR, ATAD2B, PHIP, DOCK8, SLFN12L, ARID1B, NUTM2G, SPDYE1, HMBOX1, RSKR, SPDYE21, ATXN3, TAS2R43,
MIS18BP1, NPIPB5, DOCK2, SPDYE8, NCKAP1L, BIN2, GCNT7, ZNF852, USP15, ZNF141, NPIPB8, BTBD18, SHPRH, TNRC6B, GAB3, CNTRL, MGA, AGO4, CCDC200, RGS18, C11orf65, TET2, TAS2R46, ANKRD44, SMG1
